Organism: Homo sapiens
Source: GenCC gene-disease validity submissions

Genes (1):
- PPT1 (palmitoyl-protein thioesterase 1): supportive (autosomal recessive, Orphanet) PMID:7637805 PMID:32412666

Disease: adult neuronal ceroid lipofuscinosis 1
Identifier: MONDO:0979342
